microRNA set: GO0022904 respiratory electron transport chain
Species: Homo sapiens
Database: miEAA, miRWalk GO mature

microRNAs (95):
- hsa-miR-26a-5p
- hsa-miR-629-3p
- hsa-miR-484
- hsa-miR-221-3p
- hsa-miR-342-5p
- hsa-miR-30b-5p
- hsa-miR-335-5p
- hsa-miR-3181
- hsa-miR-328-3p
- hsa-miR-378a-5p
- hsa-miR-149-5p
- hsa-miR-760
- hsa-miR-16-5p
- hsa-miR-324-3p
- hsa-miR-7-5p
- hsa-miR-10a-5p
- hsa-miR-769-3p
- hsa-miR-24-3p
- hsa-miR-215-5p
- hsa-miR-132-3p
- hsa-miR-130b-3p
- hsa-let-7f-5p
- hsa-miR-331-3p
- hsa-miR-940
- hsa-miR-182-5p
- hsa-miR-652-3p
- hsa-miR-183-5p
- hsa-miR-320b
- hsa-miR-193b-3p
- hsa-miR-18b-5p
- hsa-miR-30a-5p
- hsa-miR-93-5p
- hsa-miR-455-3p
- hsa-miR-877-5p
- hsa-miR-106a-5p
- hsa-miR-1296-5p
- hsa-miR-877-3p
- hsa-let-7b-5p
- hsa-miR-155-5p
- hsa-let-7e-5p
- hsa-miR-106b-3p
- hsa-miR-423-3p
- hsa-miR-320c
- hsa-miR-145-5p
- hsa-miR-192-5p
- hsa-miR-23b-3p
- hsa-miR-147b-3p
- hsa-miR-222-3p
- hsa-miR-106b-5p
- hsa-miR-423-5p
- hsa-miR-339-3p
- hsa-miR-128-3p
- hsa-miR-125b-5p
- hsa-miR-590-3p
- hsa-miR-18a-3p
- hsa-miR-17-5p
- hsa-miR-125b-2-3p
- hsa-miR-130b-5p
- hsa-miR-27b-3p
- hsa-miR-505-5p
- hsa-miR-100-5p
- hsa-miR-361-5p
- hsa-miR-320a-3p
- hsa-miR-744-5p
- hsa-miR-23a-3p
- hsa-miR-421
- hsa-miR-20a-5p
- hsa-miR-151a-5p
- hsa-miR-148a-3p
- hsa-miR-25-3p
- hsa-miR-1226-3p
- hsa-miR-1301-3p
- hsa-miR-30c-5p
- hsa-miR-324-5p
- hsa-miR-26b-5p
- hsa-miR-339-5p
- hsa-miR-425-3p
- hsa-miR-196a-5p
- hsa-miR-671-5p
- hsa-let-7a-5p
- hsa-miR-101-3p
- hsa-miR-98-5p
- hsa-miR-186-5p
- hsa-miR-17-3p
- hsa-miR-1229-3p
- hsa-miR-18a-5p
- hsa-miR-93-3p
- hsa-miR-30e-5p
- hsa-miR-99a-5p
- hsa-miR-19b-3p
- hsa-miR-1-3p
- hsa-miR-125a-5p
- hsa-miR-15a-5p
- hsa-miR-92a-3p
- hsa-miR-615-3p
